Organism: Mus musculus
Source: CellMarker 2.0
Tissue: Liver
Condition: normal

Marker genes (1):
- Itgam (integrin alpha M): experiment (PMID 33024107)

Cell type: Microglial cell, Liver
Cell Ontology: CL:0000129
Papers: Predicting cell-to-cell communication networks using NATMI. Nature communications 2020 (PMID 33024107)
